Gene set: unexplained
Species: Homo sapiens
Database: Harmonizome dataset GeneRIF Biological Term Annotations
Set type: biological term
Association: gene-biological term associations from literature-supported statements describing functions of genes
Measurement: association by literature curation

Genes (107):
ABCA3, ABCB4, ACE, ADIPOQ, ADIPOR1, ADIPOR2, ADORA2A, AKT2, ATM, CALCRL, CAV3, CCR5, CD28, CETP, COL4A1, COXFA4, CTLA4, DCX, DKK1, ESR1, F13A1, F2, F5, FLT4, FMN2,
FOXC2, FOXP3, GCK, GHRL, GHSR, GJC2, GNB3, H19, HABP2, HBA2, HBEGF, HLA-DQB1, HLA-DRB1, HLA-G, HPSE, IGF2, IL17A, IL27, IL6, IL6ST, ITGA1, ITGA4, ITGA5, ITGA6, ITGAV,
ITGB1, ITGB3, JAK2, KCND3, KCNE1, KCNE2, KCNH2, KCNQ1, KCNQ2, LEP, LEPR, LIF, MBL2, MECP2, MITF, MT-TK, MTHFD1, MTHFR, MUTYH, NEUROG3, NOS3, NPPB, NR5A1, NTNG1, PCSK5,
PLAC1, PMM2, POLG, POLR3A, POLR3B, PROZ, PTGS2, RB1, RHEB, RYR1, RYR2, SCN5A, SERPINC1, SERPINE1, SFTPB, SGK1, SLC25A13, SLC2A1, SLC5A7, SLC6A4, SLC9A6, SOX10, STAT3, SUZ12, TFF3,
TGFB2, TLR3, TRBV3-1, TRO, UGT1A1, UNC119, XIAP
